Set: U2 snRNP (GO:0005686)
Species: Homo sapiens
Database: Enrichr library GO Cellular Component 2026
Set type: genes annotated to a Gene Ontology cellular component
Resource: http://www.geneontology.org/

Genes (20):
HTATSF1, PHF5A, RBMX2, SF3A1, SF3A2, SF3A3, SF3B1, SF3B2, SF3B3, SF3B4, SF3B5, SNRPA1, SNRPB, SNRPB2, SNRPD1, SNRPD2, SNRPD3, SNRPE, SNRPG, SNRPN
